# mir173p

Organism: Homo sapiens
Source: Harmonizome dataset GeneRIF Biological Term Annotations
Set type: biological term
Association: gene-biological term associations from literature-supported statements describing functions of genes
Measurement: association by literature curation

Genes (9):
- ICAM1 (intercellular adhesion molecule 1)
- KDR (kinase insert domain receptor)
- MIR106A (microRNA 106a)
- MIR135B (microRNA 135b)
- MIR17 (microRNA 17)
- MIR29A (microRNA 29a)
- MIR31 (microRNA 31)
- SELE (selectin E)
- TNF (tumor necrosis factor)
